Gene list: MP_ABNORMAL_RESPONSE_TO_MYOCARDIAL_ISCHEMIC_INJURY
Species: Mus musculus
Database: MSigDB 2026.2.Mm, Mammalian Phenotype Ontology
Description: altered response to lack of adequate blood flow, due to trauma or disease, to support the normal functioning of the myocardium
Exact source: MP:0031215

Members (58):
- Abi3bp (ABI family member 3 binding protein)
- Actc1dt (actin, alpha, cardiac muscle 1 divergent transcript)
- Adora3 (adenosine A3 receptor)
- Aifm1 (apoptosis-inducing factor, mitochondrion-associated 1)
- Alkbh7 (alkB homolog 7)
- Apod (apolipoprotein D)
- Bbc3 (BCL2 binding component 3)
- Becn1 (beclin 1, autophagy related)
- Camk2n1 (calcium/calmodulin-dependent protein kinase II inhibitor 1)
- Cd44 (CD44 antigen)
- Cd74 (CD74 antigen (invariant polypeptide of major histocompatibility complex, class II antigen-associated))
- Cirbil (cardiac injury related BCLAF1-inhibiting lncRNA)
- Cirpil (cardiac ischemia reperfusion associated p53 interacting lncRNA)
- Creg1 (cellular repressor of E1A-stimulated genes 1)
- Dusp6 (dual specificity phosphatase 6)
- Fbxw5 (F-box and WD-40 domain protein 5)
- Fcer1g (Fc receptor, IgE, high affinity I, gamma polypeptide)
- Fgf2 (fibroblast growth factor 2)
- Gdf15 (growth differentiation factor 15)
- Grem2 (gremlin 2, DAN family BMP antagonist)
- Gsk3b (glycogen synthase kinase 3 beta)
- Hmox1 (heme oxygenase 1)
- Il10 (interleukin 10)
- Kit (Kit proto-oncogene receptor tyrosine kinase)
- Laptm4b (lysosomal-associated protein transmembrane 4B)
- Lims2 (LIM and senescent cell antigen like domains 2)
- Mapk1 (mitogen-activated protein kinase 1)
- Mapk14 (mitogen-activated protein kinase 14)
- Mapkapk2 (MAP kinase-activated protein kinase 2)
- Masp2 (MBL associated serine protease 2)
- Mff (mitochondrial fission factor)
- Mif (macrophage migration inhibitory factor (glycosylation-inhibiting factor))
- Mir214 (microRNA 214)
- Mmp9 (matrix metallopeptidase 9)
- Mydgf (myeloid derived growth factor)
- Ngfr (nerve growth factor receptor (TNFR superfamily, member 16))
- Nol3 (nucleolar protein 3 (apoptosis repressor with CARD domain))
- Nos2 (nitric oxide synthase 2, inducible)
- Npr1 (natriuretic peptide receptor 1)
- Nt5e (5' nucleotidase, ecto)
- Olr1 (oxidized low density lipoprotein (lectin-like) receptor 1)
- Pkn1 (protein kinase N1)
- Pla2g10 (phospholipase A2, group X)
- Pla2g5 (phospholipase A2, group V)
- Ppif (peptidylprolyl isomerase F (cyclophilin F))
- Prkce (protein kinase C, epsilon)
- Pten (phosphatase and tensin homolog)
- Pycr1 (pyrroline-5-carboxylate reductase 1)
- Sod1 (superoxide dismutase 1, soluble)
- Sstr2 (somatostatin receptor 2)
- Stat1 (signal transducer and activator of transcription 1)
- Tgm2 (transglutaminase 2, C polypeptide)
- Thbd (thrombomodulin)
- Tmem11 (transmembrane protein 11)
- Tsc2 (TSC complex subunit 2)
- Vgll3 (vestigial like family member 3)
- Vwf (Von Willebrand factor)
- Ywhaq (tyrosine 3-monooxygenase/tryptophan 5-monooxygenase activation protein theta)
